Organism: Homo sapiens
Source: Enrichr library ProteomicsDB 2020
Set type: proteins with high abundance in a cell line or tissue by mass spectrometry
Resource: https://www.proteomicsdb.org/

Genes (105):
- EPC1 (enhancer of polycomb 1)
- SREBF2 (sterol regulatory element binding transcription factor 2)
- SIPA1 (signal-induced proliferation-associated 1)
- CASZ1 (castor zinc finger 1)
- HMBS (hydroxymethylbilane synthase)
- FAAP100 (FA core complex associated protein 100)
- UBAC1 (UBA domain containing 1)
- ZBTB2 (zinc finger and BTB domain containing 2)
- ZPR1 (ZPR1 zinc finger)
- USP40 (ubiquitin specific peptidase 40)
- NEFL (neurofilament light chain)
- CLEC3B (C-type lectin domain family 3 member B)
- ARHGAP39 (Rho GTPase activating protein 39)
- DHCR24 (24-dehydrocholesterol reductase)
- FBLN1 (fibulin 1)
- LMTK2 (lemur tail kinase 2)
- CSPP1 (centrosome and spindle pole associated protein 1)
- CLEC11A (C-type lectin domain containing 11A)
- RPL35A (ribosomal protein L35a)
- COX5A (cytochrome c oxidase subunit 5A)
- STARD13 (StAR related lipid transfer domain containing 13)
- RPL35 (ribosomal protein L35)
- LATS1 (large tumor suppressor kinase 1)
- KRT9 (keratin 9)
- ATXN7L3B (ataxin 7 like 3B)
- PPOX (protoporphyrinogen oxidase)
- FCER1G (Fc epsilon receptor Ig)
- PLXNA2 (plexin A2)
- MANSC4 (MANSC domain containing 4)
- CBFA2T2 (CBFA2/RUNX1 partner transcriptional co-repressor 2)
- TRERF1 (transcriptional regulating factor 1)
- TBX3 (T-box transcription factor 3)
- MICAL2 (microtubule associated monooxygenase, calponin and LIM domain containing 2)
- ITIH4 (inter-alpha-trypsin inhibitor heavy chain 4)
- RPL31 (ribosomal protein L31)
- AHDC1 (AT-hook DNA binding motif containing 1)
- NPM1 (nucleophosmin 1)
- LYST (lysosomal trafficking regulator)
- UROD (uroporphyrinogen decarboxylase)
- RBM14 (RNA binding motif protein 14)
- CALML5 (calmodulin like 5)
- SENP6 (SUMO specific peptidase 6)
- TUBGCP2 (tubulin gamma complex component 2)
- PA2G4 (proliferation-associated 2G4)
- ITIH1 (inter-alpha-trypsin inhibitor heavy chain 1)
- REST (RE1 silencing transcription factor)
- NUDC (nuclear distribution C, dynein complex regulator)
- SHROOM3 (shroom family member 3)
- TNRC6C (trinucleotide repeat containing adaptor 6C)
- PHF12 (PHD finger protein 12)
- RGL2 (ral guanine nucleotide dissociation stimulator like 2)
- POLI (DNA polymerase iota)
- PTMA (prothymosin alpha)
- IGF2 (insulin like growth factor 2)
- A2M (alpha-2-macroglobulin)
- NDEL1 (nudE neurodevelopment protein 1 like 1)
- SPTA1 (spectrin alpha, erythrocytic 1)
- RBMX (RNA binding motif protein X-linked)
- MAPK15 (mitogen-activated protein kinase 15)
- NME1 (NME/NM23 nucleoside diphosphate kinase 1)
- MANSC1 (MANSC domain containing 1)
- PSMB6 (proteasome 20S subunit beta 6)
- GATAD2A (GATA zinc finger domain containing 2A)
- GTF2IRD1 (GTF2I repeat domain containing 1)
- RPS14 (ribosomal protein S14)
- AHSG (alpha 2-HS glycoprotein)
- TNRC18 (trinucleotide repeat containing 18)
- PHF21A (PHD finger protein 21A)
- TPCN1 (two pore segment channel 1)
- AHSA1 (activator of HSP90 ATPase activity 1)
- UBE2L3 (ubiquitin conjugating enzyme E2 L3)
- PDYN (prodynorphin)
- APOE (apolipoprotein E)
- RPS5 (ribosomal protein S5)
- ITGB8 (integrin subunit beta 8)
- BRD9 (bromodomain containing 9)
- SIK2 (salt inducible kinase 2)
- EIF3I (eukaryotic translation initiation factor 3 subunit I)
- BCOR (BCL6 corepressor)
- GTF2B (general transcription factor IIB)
- AFP (alpha fetoprotein)
- SET (SET nuclear proto-oncogene)
- FBXO11 (F-box protein 11)
- TIMCC (TIM double twin CX3C motif chaperone)
- SNX14 (sorting nexin 14)
- LARP6 (La ribonucleoprotein 6, translational regulator)
- ADAT1 (adenosine deaminase tRNA specific 1)
- SNAP29 (synaptosome associated protein 29)
- KDM6A (lysine demethylase 6A)
- EVI5 (ecotropic viral integration site 5)
- FLG2 (filaggrin 2)
- SNRPD2 (small nuclear ribonucleoprotein D2 polypeptide)
- HRNR (hornerin)
- MYO5C (myosin VC)
- SERPINC1 (serpin family C member 1)
- TTC21B (tetratricopeptide repeat domain 21B)
- STMN2 (stathmin 2)
- BARD1 (BRCA1 associated RING domain 1)
- SOD1 (superoxide dismutase 1)
- ALB (albumin)
- RBX1 (ring-box 1)
- APOB (apolipoprotein B)
- MAGEB2 (MAGE family member B2)
- KRT2 (keratin 2)
- RPS11 (ribosomal protein S11)

Gene set: Hematopoietic K-562 BTO:0000664 0h P003683-1
